Organism: Sus scrofa
Source: Gene Ontology annotations
Aspect: biological process
Evidence codes: IEA electronic annotation

Genes annotated directly (3):
- GPD1L: involved in, IEA
- A0A287AV28: involved in, IEA
- GPD1: involved in, IEA

GO term: glycerol-3-phosphate catabolic process
The chemical reactions and pathways resulting in the breakdown of glycerol-3-phosphate, a phosphoric monoester of glycerol.
Identifier: GO:0046168
Synonyms: glycerol-3-phosphate breakdown; glycerol-3-phosphate catabolism; glycerol-3-phosphate degradation
Parent terms: is a glycerol-3-phosphate metabolic process; is a organophosphate catabolic process; is a carbohydrate derivative catabolic process
